hereditary spastic paraplegia 72A
Xenopus tropicalis, Alliance of Genome Resources disease annotations

A hereditary spastic paraplegia that has material basis in a heterozygous mutation in the REEP2 gene on chromosome 5q31.2.

Identifier: DOID:0110817
Synonyms: autosomal dominant spastic paraplegia type 72; hereditary spastic paraplegia 72; spastic paraplegia 72, autosomal dominant; SPG72
Parent terms: is a autosomal dominant disease; is a hereditary spastic paraplegia
Evidence codes: IEA electronic annotation

Associated genes (1):
- reep2 (receptor accessory protein 2): implicated via orthology, IEA based on REEP2 (Hsa)
